# TORC2 complex

Organism: Bos taurus
Source: Gene Ontology annotations
Aspect: cellular component
Evidence codes: IBA biological aspect of ancestor; IEA electronic annotation; ISS sequence or structural similarity

A protein complex that contains at least TOR (target of rapamycin) and Rictor (rapamycin-insensitive companion of TOR), or orthologs of, in complex with other signaling components. Mediates the phosphorylation and activation of PKB (also called AKT). In Saccharomyces, the complex contains Avo1p, Avo2p, Tsc11p, Lst8p, Bit61p, Slm1p, Slm2p, and Tor2p.

Genes annotated directly (7):
- PRR5L (proline rich 5 like): part of, IEA; ISS; IBA
- RICTOR (RPTOR independent companion of MTOR complex 2): part of, IEA; IBA
- MTOR (mechanistic target of rapamycin kinase): part of, IEA
- PRR5 (proline rich 5): part of, IEA
- MAPKAP1 (MAPK associated protein 1): part of, IEA; ISS; IBA
- MLST8 (MTOR associated protein, LST8 homolog): part of, IEA; ISS; IBA
- SESN2 (sestrin 2): colocalizes with, ISS

Identifier: GO:0031932
Synonyms: rapamycin and nutrient-insensitive TOR complex; TOR complex 2; TORC 2 complex; TORC2
Parent terms: is a TOR complex
